# negative regulation of lipid biosynthetic process

Organism: Gallus gallus
Source: Gene Ontology annotations
Aspect: biological process
Evidence codes: IEA electronic annotation

Any process that stops, prevents, or reduces the frequency, rate or extent of the chemical reactions and pathways resulting in the formation of lipids.

Genes annotated directly (2):
- GPER1 (G protein-coupled estrogen receptor 1): involved in, IEA
- ASXL3 (additional sex combs like 3, transcriptional regulator): involved in, IEA

Further genes annotated to more specific terms (24):
- ABCA2 (ATP binding cassette subfamily A member 2)
- ANGPTL4 (angiopoietin like 4)
- BMP2 (bone morphogenetic protein 2)
- BMP5 (bone morphogenetic protein 5)
- BRCA1 (BRCA1 DNA repair associated)
- C7orf50 (C7orf50 homolog)
- DCAF5 (DDB1 and CUL4 associated factor 5)
- DKK3 (dickkopf WNT signaling pathway inhibitor 3)
- ERLIN1 (ER lipid raft associated 1)
- ERLIN2 (ER lipid raft associated 2)
- FANCD2OS (FANCD2 opposite strand)
- FGF19 (fibroblast growth factor 19)
- INSIG1 (insulin induced gene 1)
- NFKB1 (nuclear factor kappa B subunit 1)
- PIBF1 (progesterone immunomodulatory binding factor 1)
- PRMT3 (protein arginine methyltransferase 3)
- PROX1 (prospero homeobox 1)
- REST (RE1 silencing transcription factor)
- RFWD2 (ring finger and WD repeat domain 2)
- SIK1 (salt inducible kinase 1)
- SIRT1 (sirtuin 1)
- UBR4 (ubiquitin protein ligase E3 component n-recognin 4)
- WDTC1 (WD and tetratricopeptide repeats 1)
- WNT4 (Wnt family member 4)

Identifier: GO:0051055
Synonyms: down regulation of lipid biosynthetic process; down-regulation of lipid biosynthetic process; downregulation of lipid biosynthetic process; negative regulation of lipid anabolism; negative regulation of lipid biosynthesis; negative regulation of lipid formation
Parent terms: is a negative regulation of biosynthetic process; is a negative regulation of lipid metabolic process; is a regulation of lipid biosynthetic process
Regulates: negatively regulates lipid biosynthetic process
Child terms with annotated genes: negative regulation of triglyceride biosynthetic process (2); negative regulation of steroid biosynthetic process (13); negative regulation of fatty acid biosynthetic process (10); negative regulation of phospholipid biosynthetic process (1); negative regulation of sphingolipid biosynthetic process (1); negative regulation of retinoic acid biosynthetic process (1)
